protoporphyrinogen oxidase activity, quinone as acceptor
Escherichia coli K-12, Gene Ontology annotations

Catalysis of the reaction: protoporphyrinogen IX + 3 a quinone = protoporphyrin IX + 3 a quinol.

Identifier: GO:0070819
Synonyms: quinone-dependent protoporphyrinogen oxidase activity
Parent terms: is a oxidoreductase activity, acting on the CH-CH group of donors, quinone or related compound as acceptor; is a protoporphyrinogen oxidase activity
Aspect: molecular function
Evidence codes: IBA biological aspect of ancestor; IDA direct assay; IEA electronic annotation

Genes annotated directly (1):
- hemG (protoporphyrinogen oxidase): enables, IDA PMID:19583219; IEA; IBA
